Organism: Homo sapiens
Source: Enrichr library Orphanet Augmented 2021
Set type: genes associated with a disease
Resource: http://www.orphadata.org/

Genes (101):
- ANTKMT (adenine nucleotide translocase lysine methyltransferase)
- AP1S1 (adaptor related protein complex 1 subunit sigma 1)
- ARMC6 (armadillo repeat containing 6)
- ATAD3A (ATPase family AAA domain containing 3A)
- B4GALT2 (beta-1,4-galactosyltransferase 2)
- BOP1 (BOP1 ribosomal biogenesis factor)
- C8orf82 (chromosome 8 open reading frame 82)
- CCDC106 (coiled-coil domain containing 106)
- CLUH (CLUH binding protein of NUMT mRNA)
- CPTP (ceramide-1-phosphate transfer protein)
- CYC1 (cytochrome c1)
- DAPK3 (death associated protein kinase 3)
- DDX54 (DEAD-box helicase 54)
- DOHH (deoxyhypusine hydroxylase)
- DVL1 (dishevelled segment polarity protein 1)
- DYNC2I2 (dynein 2 intermediate chain 2)
- ENDOG (endonuclease G)
- ERI3 (ERI1 exoribonuclease family member 3)
- FAAP100 (FA core complex associated protein 100)
- FAM234A (family with sequence similarity 234 member A)
- FBXW9 (F-box and WD repeat domain containing 9)
- FDX2 (ferredoxin 2)
- FLYWCH2 (FLYWCH family member 2)
- FPGS (folylpolyglutamate synthase)
- GFER (growth factor, augmenter of liver regeneration)
- GIPC1 (GIPC PDZ domain containing family member 1)
- GPAA1 (glycosylphosphatidylinositol anchor attachment 1)
- GPS1 (G protein pathway suppressor 1)
- HGH1 (HGH1 cochaperone)
- HRAS (HRas proto-oncogene, GTPase)
- HSPBP1 (HSPA (Hsp70) binding protein 1)
- IRF2BP1 (interferon regulatory factor 2 binding protein 1)
- ISOC2 (isochorismatase domain containing 2)
- JMJD8 (jumonji domain containing 8)
- KLC2 (kinesin light chain 2)
- LONP1 (lon peptidase 1, mitochondrial)
- LRFN4 (leucine rich repeat and fibronectin type III domain containing 4)
- LRRC45 (leucine rich repeat containing 45)
- MACROD1 (mono-ADP ribosylhydrolase 1)
- MBD3 (methyl-CpG binding domain protein 3)
- MCAT (malonyl-CoA-acyl carrier protein transacylase)
- METRN (meteorin, glial cell differentiation regulator)
- MLST8 (MTOR associated protein MLST8)
- MRPL12 (mitochondrial ribosomal protein L12)
- MRPS26 (mitochondrial ribosomal protein S26)
- MRPS34 (mitochondrial ribosomal protein S34)
- NAT14 (N-acetyltransferase 14 (putative))
- NCLN (nicalin)
- NECAB3 (N-terminal EF-hand calcium binding protein 3)
- NELFB (negative elongation factor complex member B)
- NOC2L (NOC2 like nucleolar associated transcriptional repressor)
- NR2F6 (nuclear receptor subfamily 2 group F member 6)
- PAQR4 (progestin and adipoQ receptor family member 4)
- PCYT2 (phosphate cytidylyltransferase 2, ethanolamine)
- PEX10 (peroxisomal biogenesis factor 10)
- POLD2 (DNA polymerase delta 2, accessory subunit)
- POLDIP2 (DNA polymerase delta interacting protein 2)
- PPP1R14B (protein phosphatase 1 regulatory inhibitor subunit 14B)
- PPP1R16A (protein phosphatase 1 regulatory subunit 16A)
- PSMD3 (proteasome 26S subunit, non-ATPase 3)
- PTDSS2 (phosphatidylserine synthase 2)
- PTGES2 (prostaglandin E synthase 2)
- PTPA (protein phosphatase 2 phosphatase activator)
- PUSL1 (pseudouridine synthase like 1)
- RBM42 (RNA binding motif protein 42)
- RCC1L (RCC1 like)
- RFNG (RFNG O-fucosylpeptide 3-beta-N-acetylglucosaminyltransferase)
- RITA1 (RBPJ interacting and tubulin associated 1)
- RNF187 (ring finger protein 187)
- RPUSD1 (RNA pseudouridine synthase domain containing 1)
- SCRIB (scribble planar cell polarity protein)
- SCYL1 (SCY1 like pseudokinase 1)
- SDF4 (stromal cell derived factor 4)
- SLC25A1 (solute carrier family 25 member 1)
- SLC25A10 (solute carrier family 25 member 10)
- SLC27A4 (solute carrier family 27 member 4)
- SLC33A2 (solute carrier family 33 member 2)
- SLC4A2 (solute carrier family 4 member 2)
- SLC52A2 (solute carrier family 52 member 2)
- STUB1 (STIP1 homology and U-box containing protein 1)
- TAF6L (TATA-box binding protein associated factor 6 like)
- TBL3 (transducin beta like 3)
- TELO2 (telomere maintenance 2)
- THAP4 (THAP domain containing 4)
- THOP1 (thimet oligopeptidase 1)
- TMEM129 (transmembrane protein 129, E3 ubiquitin ligase)
- TRAF7 (TNF receptor associated factor 7)
- TRMT61A (tRNA methyltransferase 61A)
- TSR3 (TSR3 ribosome maturation factor)
- TTLL12 (tubulin tyrosine ligase like 12)
- USP5 (ubiquitin specific peptidase 5)
- VARS1 (valyl-tRNA synthetase 1)
- WDR18 (WD repeat domain 18)
- WDR24 (WD repeat domain 24)
- YIF1A (Yip1 interacting factor homolog A, membrane trafficking protein)
- ZBTB45 (zinc finger and BTB domain containing 45)
- ZNF205 (zinc finger protein 205)
- ZNF282 (zinc finger protein 282)
- ZNF598 (zinc finger protein 598, E3 ubiquitin ligase)
- ZNF768 (zinc finger protein 768)
- ZNHIT2 (zinc finger HIT-type containing 2)

Gene list: Autosomal recessive ataxia due to PEX10 deficiency ORPHA:247815
